Gene list: TG(20:4(5Z,8Z,11Z,14Z)/24:1(15Z)/18:4(6Z,9Z,12Z,15Z))
Species: Homo sapiens
Database: Harmonizome dataset HMDB Metabolites of Enzymes
Link: http://www.hmdb.ca/metabolites/HMDB54171
Set type: metabolite
Association: protein-metabolite associations by manual literature curation
Measurement: association by literature curation

Genes (34):
APOA1, APOA4, APOA5, APOB, APOC3, APOE, CD36, CEL, CES1, CETP, CPT1A, CPT1B, CPT2, DGAT1, DGAT2, LIPA, LIPC, LIPE, LIPF, LIPG, LPL, MGLL, MOGAT1, MOGAT2, MOGAT3,
MTTP, P4HB, PLB1, PNLIP, PNLIPRP1, PNLIPRP2, PNPLA3, PNPLA4, SLC27A1
